familial steroid-resistant nephrotic syndrome with sensorineural deafness
Homo sapiens, GenCC gene-disease validity submissions

Identifier: MONDO:0013836

Genes (1):
- COQ6 (coenzyme Q6, monooxygenase): moderate (autosomal recessive, Ambry Genetics); strong (autosomal recessive, Labcorp Genetics (formerly Invitae)) PMID:21540551 PMID:24140869; supportive (autosomal recessive, Orphanet) PMID:21540551
